# HOXB5 (homeobox B5)

Organism: Homo sapiens
Source: ChEA3 tissue library, pancreas
Content: genes co-expressed with the factor in samples of this tissue

Co-expressed genes (300):
HOXB6, HOXB4, HOXB3, TMEM44, HOXC8, PIF1, CTC-471F3.5, HOXC6, ASS1P2, ATAD3B, NFATC2IP, CCHCR1, ADM5, RPS20P33, KRI1, KCNJ14, DPRXP4, OR7E128P, BTNL9, AC009237.8, TRPV1, DHX34, QTGAL, CNTROB, C1QBPP2,
GNB1L, PUS1, DBF4B, KAT2A, RP11-533K9.3, PLA2G4B, CDK3, CPNE7, SH3GL1P3, RP11-460N20.7, RP11-496H1.1, TONSL, SRRM5, DRD4, HOXC9, AC093838.4, AC004951.5, PIDD1, SLC26A6, CPAP, FAAP100, KMT5C, TBCD, CCDC137, GLI4,
LTB4R, GATD1, TRMT1, ATAD5, SIRT7, EMC3-AS1, FAM156B, SPDYE10, SPDYE9, SPDYE11, EXD3, AFG3L1P, SPDYE3, SYCP2, PROSER3, ANAPC2, ATP8B3, AGAP4, CCDC150, CCDC142, LLNLF-173C4.2, AGAP10P, CCER2, DUXAP9, IGHMBP2,
BRAT1, CCNO, KMT2B, AGAP12P, RCCD1, USP21, KHDC4, KRT8P12, CASP8, CRYGS, TUBA3D, NBPF15, WDR27, POLE, ZNF707, ACTG1P10, TIMM44, ENGASE, NBPF25P, NDUFV1, UNKL, ADCK5, SNRPA, SPDYE8, IRF3,
IQGAP3, KLHL17, FBXL6, MEF2B, CHKA, DTX2P1, QPCTL, SLC29A2, STAG3L1, PMS2P9, HOXB7, NTN5, FO538757.1, STK25, ANKRD13B, PIAS3, WDR62, MSANTD2, SAPCD1, JRK, SLC8B1, MIIP, C1orf159, KIFC2, CDK5RAP3,
PHB1P19, TROAP, INTS11, EGFL8, VARS2, DPH7, GTPBP3, SMPD4, ATG4B, DCAF15, RAD9A, RP11-175B9.2, AC024937.6, MC1R, YJEFN3, CLCN2, DDX51, MTCO2P22, CDC37, CCT4P2, CCDC146, MSH5, RHBDF2, FBF1, SLC9A5,
PRPF3, NUP85, TNFRSF25, FDPSP7, ZNF587, DDX11, CDK18, RRN3P3, TRIM65, KPTN, STAG3L3, TAFAZZIN, ARHGAP11B, SELENOO, PELP1, METAP1D, MXD3, CLASRP, CTD-2583A14.11, PRR22, SPRN, CPSF1, KCNMB3, TRAF2, MTA1,
SIM2, PABPN1, PNN, DNASE1, DOC2GP, ABHD11, ZNF444, TMEM120B, RCE1, GET4, SLC4A11, SLFN13, CENPF, KIF18B, AC090954.5, LY6G5B, LRRC14, ANKRD11, GTSE1, TTC31, PMS2P3, ADGRE5, KLHDC4, NOM1, DAZAP1,
WDR97, ANKRD18CP, MUS81, PRICKLE3, RP11-566K11.2, SPIRE2, LBHD1, TMCO6, ANKMY1, ANKRD18B, STK11IP, STAG3L2, SPATA20, MSTO1, AC007326.1, CENPT, RP11-274B21.3, AC133965.1, CLUH, NAT9, CEP131, ZDHHC8, BRD9, NUTM2G, SARS2,
HMGXB3, SMC4, RTEL1-TNFRSF6B, MIER2, GRTP1, AC018442.1, U2SURP, AGAP5, FBXL18, BMS1P22, AC007327.6, TMPRSS9, GRIN2D, TBC1D17, MAP3K14, SIRAL2, CDAN1, FANCA, ENTPD6, RP3-449O17.1, DUS1L, AGAP6, MTG2, KCNK6, TOP6BL,
DDX55, XYLT2, ARHGEF39, TRIM31, MAST2, MAP2K7, RP11-22B23.1, ANKRD13D, KNOP1, DTX2, NUP62, ACHE, ZNF169, RTEL1, DNAAF3, BOP1, UCKL1, TCHP, MRI1, CDK11B, NCLN, PNKP, SLC12A9, CTD-2521M24.13, MORC2,
LIME1, PPAN, KRT18P5, RECQL4, RP11-178D12.2, MYBBP1A, NELFA, INSL3, PXN, TRABD, RP11-725G5.3, MAZ, HRH1, HGS, EHMT1, RRP1, ENTREP3, FLYWCH1, LUC7L3, NEU4, IGFL1P1, AC005086.2, CCDC200, ZNF692, HDAC10
